# positive regulation of lens epithelial cell proliferation

Organism: Sus scrofa
Source: Gene Ontology annotations
Aspect: biological process
Evidence codes: IEA electronic annotation; ISS sequence or structural similarity

Any process that activates or increases the frequency, rate or extent of lens epithelial cell proliferation.

Genes annotated directly (2):
- SOX11 (SRY-box transcription factor 11): involved in, ISS; IEA
- FOXE3 (forkhead box E3): involved in, IEA

Identifier: GO:2001111
Parent terms: is a positive regulation of epithelial cell proliferation; is a regulation of lens epithelial cell proliferation
Regulates: positively regulates lens epithelial cell proliferation
